Organism: Homo sapiens
Source: Probes & Drugs

Targets (12):
- HDAC1 (histone deacetylase 1): biochemical pActivity 5.28; cellular pActivity 7.05
- HDAC10 (histone deacetylase 10): biochemical pActivity 4.58
- HDAC11 (histone deacetylase 11): biochemical pActivity 5.24; cellular pActivity 5.24
- HDAC2 (histone deacetylase 2): biochemical pActivity 4.48
- HDAC3 (histone deacetylase 3): biochemical pActivity 4.53
- HDAC4 (histone deacetylase 4): biochemical pActivity 4.96
- HDAC5 (histone deacetylase 5): biochemical pActivity 5.39
- HDAC6 (histone deacetylase 6): biochemical pActivity 8.64; cellular pActivity 7.0
- HDAC7 (histone deacetylase 7): biochemical pActivity 5.34
- HDAC8 (histone deacetylase 8): biochemical pActivity 5.43; cellular pActivity 5.43
- HDAC9 (histone deacetylase 9): biochemical pActivity 5.46
- NCOR2 (nuclear receptor corepressor 2): biochemical pActivity 4.52

Compound: SW-100
